Set: tati
Species: Homo sapiens
Database: Harmonizome dataset GeneRIF Biological Term Annotations
Set type: biological term
Association: gene-biological term associations from literature-supported statements describing functions of genes
Measurement: association by literature curation

Genes (9):
CLDN5, EGFR, ERG, MMP14, MUC16, PRSS1, PRSS2, RPSA, SPINK1
